Organism: Homo sapiens
Source: Harmonizome dataset GeneRIF Biological Term Annotations
Set type: biological term
Association: gene-biological term associations from literature-supported statements describing functions of genes
Measurement: association by literature curation

Genes (10):
- AGTR1 (angiotensin II receptor type 1)
- ANXA5 (annexin A5)
- CFTR (CF transmembrane conductance regulator)
- COMT (catechol-O-methyltransferase)
- DRD2 (dopamine receptor D2)
- MAPK1 (mitogen-activated protein kinase 1)
- MAPK3 (mitogen-activated protein kinase 3)
- MAPK8 (mitogen-activated protein kinase 8)
- MAS1 (MAS1 proto-oncogene, G protein-coupled receptor)
- MMP1 (matrix metallopeptidase 1)

Set: systemdependent
